GO term: AUG codon-amino acid adaptor activity
Species: Nakaseomyces glabratus CBS 138
Database: Gene Ontology annotations
Description: A triplet codon-amino acid adaptor activity that recognizes an AUG codon.
Identifier: GO:0033436
Synonyms: ATG codon-amino acid adaptor activity
Parent terms: is a triplet codon-amino acid adaptor activity
Aspect: molecular function
Evidence codes: ISM sequence model; ISO sequence orthology

Genes annotated directly (9):
- tM(CAU)1 (tRNA-Met): enables, ISM PMID:9023104
- tM(CAU)2 (tRNA-Met): enables, ISM PMID:9023104
- tM(CAU)3 (tRNA-Met): enables, ISM PMID:9023104
- tM(CAU)4 (tRNA-Met): enables, ISM PMID:9023104
- tM(CAU)5 (tRNA-Met): enables, ISM PMID:9023104
- tM(CAU)6 (tRNA-Met): enables, ISM PMID:9023104
- tM(CAU)7 (tRNA-Met): enables, ISM PMID:9023104
- tM(CAU)8mt: enables, ISM PMID:9023104; ISO PMID:12527359
- tM(CAU)9mt: enables, ISM PMID:9023104; ISO PMID:12527359
